Relations of Homo sapiens PLCXD1 in curated interaction databases, through Pathway Commons

PLCXD1 interacts with CCR1 (BioGRID) [PMID 33961781]; CECR2 (BioGRID) [PMID 31753913]; CHMP4C (BioGRID) [PMID 31586073]; ELAVL1 (BioGRID) [PMID 19322201]; HNRNPL (BioGRID) [PMID 28611215]; NMT1 (BioGRID) [PMID 26186194]; PRC1 (BioGRID) [PMID 31586073].